Therapeutic Target Database, clinical trial target

Drugs by highest clinical status
Phase 3: MyoCell SDF-1 (modulator); Dociparstat sodium
Phase 2: SDF-1 (inhibitor)
Phase 1: NOX-A12 (inhibitor); REC-02 (modulator)

Function: Activates the C-X-C chemokine receptor CXCR4 to induce a rapid and transient rise in the level of intracellular calcium ions and chemotaxis. SDF-1-beta(3-72) and SDF-1-alpha(3-67) show a reduced chemotactic activity. Binding to cell surface proteoglycans seems to inhibit formation of SDF-1-alpha(3-67) and thus to preserve activity on local sites. Also binds to atypical chemokine receptor ACKR3, which activates the beta-arrestin pathway and acts as a scavenger receptor for SDF-1. Binds to the allosteric site (site 2) of integrins and activates integrins ITGAV:ITGB3, ITGA4:ITGB1 and ITGA5:ITGB1 in a CXCR4-independent manner. Acts as a positive regulator of monocyte migration and a negative regulator of monocyte adhesion via the LYN kinase. Stimulates migration of monocytes and T-lymphocytes through its receptors, CXCR4 and ACKR3, and decreases monocyte adherence to surfaces coated with ICAM-1, a ligand for beta-2 integrins. SDF1A/CXCR4 signaling axis inhibits beta-2 integrin LFA-1 mediated adhesion of monocytes to ICAM-1 through LYN kinase. Inhibits CXCR4-mediated infection by T-cell line-adapted HIV-1. Plays a protective role after myocardial infarction. Induces down-regulation and internalization of ACKR3 expressed in various cells. Has several critical functions during embryonic development; required for B-cell lymphopoiesis, myelopoiesis in bone marrow and heart ventricular septum formation. Stimulates the proliferation of bone marrow-derived B-cell progenitors in the presence of IL7 as well as growth of stromal cell-dependent pre-B-cells. Chemoattractant active on T-lymphocytes and monocytes but not neutrophils.
Class: Cytokine: CXC chemokine
Synonyms: hSDF-1; SDF1B; SDF1A; SDF1; SDF-1; Pre-B cell growth-stimulating factor; Pre-B cell growth stimulating factor; PBSF; Intercrine reduced in hepatomas; IRH; HIRH; C-X-C motif chemokine 12
Gene: CXCL12
Target: Stromal cell-derived factor 1 (CXCL12)
